Organism: Canis lupus familiaris
Source: Gene Ontology annotations
Aspect: cellular component
Evidence codes: IEA electronic annotation

Genes annotated directly (2):
- CYLC1 (cylicin 1): located in, IEA
- CYLC2 (cylicin 2): located in, IEA

GO term: cytoskeletal calyx
A large cytoskeletal structure located at the posterior end of the perinuclear theca of a mammalian sperm head. The nucleus is tightly associated with the calyx, which contains calicin and basic cylicin proteins.
Identifier: GO:0033150
Parent terms: is a cellular anatomical structure; part of perinuclear theca
